microRNA family: miR-296-5p
Species: Homo sapiens
Database: TargetScan Human 7.2
Method: predicted from conserved seed matches in 3' UTRs; 8mer sites are usually the strongest, then 7mer-m8 and 7mer-A1

Predicted targets whose best site is 7mer-a1 (25):
ATP2A3, CCDC9, CPLX3, DENND2B, DLGAP3, DNAJB1, DPF2, ELMO2, EMX1, GABRB1, GAREM1, KLHL30, LIMD2, MORN4, MYO1A, NOVA2, NRG2, RNF19B, RSF1, SEMA4F, SLC6A4, TAL1, UBE2J1, VPS51, ZBTB7A

Predicted targets whose best site is 7mer-m8 (87):
ONECUT2, KLHL26, PRKACA, C16orf96, F10, HIPK2, SLC29A4, SRCAP, SOX12, ARRB1, LZIC, DYRK1B, GPC2, TAOK3, LUZP1, JDP2, CBX6, TGFB1, NGFR, TMEM134, CNNM4, TMEM158, CYP46A1, FKBP8, DIRAS1,
MAGIX, STAT3, TSPAN31, WNT9B, DYNLL2, SLC30A3, CNR1, BSN, ZC3H10, TMEM229B, ANTKMT, FOXP4, TRIM41, ECHDC1, DBN1, LRCH4, CLIP3, SLC25A23, CADM3, RAB43, RNF5, CTIF, RPRD2, SEC31B, SRRM3,
EHD2, ATXN7L3, CAPN6, SPRY3, TRMU, GDI1, FAM53B, ARAP1, CNNM2, FDX2, IPO11, PPM1N, ISY1-RAB43, NEUROD2, NYNRIN, SLC25A22, POU3F1, SPNS2, MOCS1, VKORC1L1, TSFM, NFIC, RNF44, IGLON5, ZBTB7B,
CCAR2, PTPN5, AAK1, STK16, RAD51D, CALCOCO1, LARGE1, XKR7, ATP8B2, ADGRL1, BAHD1, SYNGAP1

Predicted targets whose best site is 8mer (90):
ABCB8, ACTR1A, ADAMTS10, AMMECR1L, APOLD1, ARHGAP19-SLIT1, ARK2C, ATG2A, ATG2B, BBC3, BMERB1, CACNG8, CAD, CASTOR2, CD248, CMTM4, CNTFR, DDR1, EPN1, FAM222B, FBRS, FGFR1, GAB2, GADD45GIP1, GMPR,
HEYL, HIPK1, HM13, HMGA1, HOXB6, INPP5K, ISCA2, JADE2, KAZALD1, KCNA6, KCTD15, KMT2B, LDLRAP1, LEP, LRFN1, LRP10, LYPLA2, MACF1, MLLT3, MSH5, NRG1, NSD1, NUAK2, NUMBL, PCDH1,
PHC2, PIK3C2B, PLEKHA2, PLLP, PLPPR5, POLL, PPFIA3, PPP2R5B, PRELP, PRRT2, RAB37, RAB4B, RIMS4, RP11-422N16.3, RTN2, SCNN1G, SETD7, SLC16A13, SLC4A5, SLC5A2, SLC75A1, SMG7, SND1, SRF, STOML1,
STX1B, TEAD3, TFRC, THRA, TMEM115, TMEM135, TRNP1, TTC9, USF1, VPS18, WASF2, WDTC1, YIF1A, ZC3H7B, ZCCHC3
